Organism: Danio rerio
Source: Alliance of Genome Resources disease annotations
Evidence codes: IEA electronic annotation

Associated genes (1):
- slc25a21 (solute carrier family 25 member 21): implicated via orthology, IEA based on SLC25A21 (Hsa)

Disease: mitochondrial DNA depletion syndrome 18
A mitochondrial DNA depletion syndrome characterized by early onset progressive weakness, atrophy of the distal limb muscles, and multiple mitochondrial oxidative phosphorylation deficiencies that has material basis in homozygous mutation in the SLC25A21 gene on chromosome 14q11.3.
Identifier: DOID:0070449
Synonyms: MTDPS18; SLC25A21-RELATED CONDITION
Parent terms: is a autosomal recessive disease; is a mitochondrial DNA depletion syndrome
